Organism: Homo sapiens
Source: miEAA, miRPathDB GO Biological process mature

microRNAs (31):
hsa-miR-3664-3p, hsa-miR-195-5p, hsa-miR-130a-3p, hsa-miR-510-5p, hsa-miR-3201, hsa-miR-451a, hsa-miR-34a-3p, hsa-miR-3148, hsa-miR-181a-5p, hsa-miR-15a-5p, hsa-miR-376a-5p, hsa-miR-200c-3p, hsa-miR-200b-3p, hsa-miR-497-5p, hsa-miR-15b-5p, hsa-miR-218-5p, hsa-miR-103a-3p, hsa-miR-619-3p, hsa-miR-135a-5p, hsa-miR-369-3p, hsa-miR-130b-3p, hsa-miR-4791, hsa-miR-744-5p, hsa-miR-6836-5p, hsa-miR-184,
hsa-miR-148a-3p, hsa-miR-16-5p, hsa-miR-630, hsa-miR-494-3p, hsa-miR-6132, hsa-miR-429

microRNA set: protein dephosphorylation
